Set: Leukocyte Trachea CL:0000738
Species: Mus musculus
Database: Enrichr library Tabula Muris
Set type: marker genes of a cell type
Resource: https://tabula-muris.ds.czbiohub.org/

Genes (85):
Cyth4, Cotl1, Cd37, Nckap1l, Aif1, Nlrp3, Plek, Syk, Neurl3, Dok2, Glipr1, Gmfg, Coro1a, Prkcb, Lpxn, Slamf7, Selplg, Pik3ap1, Il7r, Ptk2b, Ncf4, P2ry10, Fcgr2b, Kcna3, Myo1g,
Ctss, Tm6sf1, Cxcr4, Lcp1, Cd84, Gpr171, Rac2, Ccr2, Clec7a, Lcp2, Mpeg1, Gpsm3, Lrrc25, Fcer1g, Slc38a1, Samsn1, Gpr65, Tnf, Lyn, Il2rg, Dock10, Cytip, Ptafr, Cd83, Ly86,
Ptpn22, Il1b, Ptprc, Gpr132, Cd53, Gpr183, Fmnl1, Cd48, Snx20, Cd86, Fermt3, Itk, Inpp5d, Dock2, Cd52, Tyrobp, Slc15a3, Evi2a, Itgb2, Il10ra, Nfkbid, Arhgap15, Ptpn18, Sla, Gng2,
Lilrb4a, Ucp2, Rgs1, Itgal, Laptm5, Arhgap30, Vav1, Hcls1, Srgn, Was
